# vesicle fusion (GO:0006906)

Organism: Rattus norvegicus
Source: miEAA, GO Annotations indirect mature

microRNAs (6):
rno-miR-292-5p rno-miR-29a-3p rno-miR-29b-3p rno-miR-29c-3p rno-miR-30a-5p rno-miR-30e-5p
